Organism: Homo sapiens
Source: Probes & Drugs

Targets (7):
- ADRA1A (adrenoceptor alpha 1A): biochemical pActivity 5.96
- ADRA1B (adrenoceptor alpha 1B): biochemical pActivity 5.96
- ADRA1D (adrenoceptor alpha 1D): biochemical pActivity 5.96
- DRD2 (dopamine receptor D2): biochemical pActivity 8.03
- HTR2A (5-hydroxytryptamine receptor 2A): biochemical pActivity 4.27
- HTR2B (5-hydroxytryptamine receptor 2B): biochemical pActivity 4.27
- HTR2C (5-hydroxytryptamine receptor 2C): biochemical pActivity 4.27

Compound: PD132243
